Organism: Homo sapiens
Source: ChEA3 tissue library, other lower GI
Content: genes co-expressed with the factor in samples of this tissue

Co-expressed genes (300):
LMTK2, ANKFY1, TAF1, TUBGCP3, PRDM4, ATXN7L3B, PARP4, FBXW11, RGP1, WASHC2C, PTPRK, SNRK, MARCHF8, DNMBP, CDH1, CSNK2A1, TAF5L, PTPN9, EIF2AK3, ITFG1, DYRK2, EIF2S3, TFRC, GALNT7, CSNK1A1,
GLUD1, RNF103, IRF2BP2, EPB41L5, SMURF1, TRIM44, ZNF410, TRIM39, RAB6A, CTNND1, MTMR3, XYLT1, SPTLC1, FAM168A, USP30, UNC13B, MAPK14, HMGCS1, ERAP1, RP11-568K15.1, CCDC93, FOXJ3, ATP11A, STXBP5, ZRANB1,
MED14, API5, UNC119B, MTMR4, TRAPPC10, SP1, RAP2C, KDM3B, CH17-472G23.4, MBOAT1, UHRF2, CERS2, RBM33, BEND3, EFL1, MAP2K1, WASHC5, ARHGEF11, DENND11, STX6, RIC1, INO80, DCTN5, INPP5A, ZNF211,
GOLM2, BICRAL, NPAS2, NAB1, CRAMP1, CUL4A, CICP14, BLTP2, SEPTIN2, ARFGEF2, SLC30A5, MAPK1, HIPK1, AMFR, NBR1, RNF14, RMND5A, GLE1, ANKRD40, POGK, EFCAB14, NR2C2, ITPRID2, MARF1, OXSR1,
LARP4B, KHNYN, PTPN21, RAP1GAP2, PSEN1, TARDBP, NBPF3, CAB39, OSBP, EIF4EBP2, HEATR5A, AP5M1, MGAT2, PCGF3, FOXN3, LCOR, PTP4A1, KIF13A, CERS6, ECPAS, SAP30L, SMURF2, RNF185, CH17-5A7.1, SMAD1,
MORC2, TSC22D2, TCF20, NUTM2D, LRRC37A17P, TAB3, KDM4A, DMXL2, GTF2I, KANK1, TLN2, MCMBP, CCNYL1, EP300, RCOR1, DGKG, ZNF256, SGMS2, NT5DC1, ELMO2, AGAP1, POFUT1, SNAP23, MTOR, SGPL1,
GPBP1L1, ABCB10, SLC71A2, B4GALT5, UBP1, MTURN, LGALS8, NPTN, YPEL2, AMMECR1L, GALNT11, KDM3A, LRRC37A16P, RRN3, SHLD2, ATP2A2, WDR11, MKRN1, JAK1, EPB41, SEC22B, CTD-2331H12.8, MOB1A, EIF4B, TJP2,
IDI1, ARRDC4, BIVM-ERCC5, FAM120A, KIAA1191, IGSF3, CASK, ARHGEF7, ERLIN2, BCL2L11, EEF2K, MAN1A1, CUL9, DOCK1, KIF13B, TM9SF2, LL22NC03-80A10.6, NBPF8, KIAA1671, ZNF28, PPP4R1, TBC1D9, RIPK1, PPP1R3B, GNG2,
CDK8, MAPKBP1, MCTP2, GPATCH2L, PBX2, NUP133, PEX1, TRRAP, UBE4A, KLF3, RBM5, MPRIP, RAPH1, SPRY2, NPNT, ZNF608, HMGN4, ADO, ATRN, MAN2A2, IDS, PPP6R3, ESYT2, FAM220A, TBC1D14,
RBL2, TMEM181, SNX1, OPA1, ZBTB5, MLEC, TMF1, PTPRB, SCG3, GLCE, PDE8A, WASH5P, AGO4, ZNF518A, NCOA2, LRRC8B, FEM1B, ALS2, ZBTB45P2, PHB1P9, ATP9A, RAPGEF2, LTA4H, ZNF761, GTF3C2,
AP1G1, CDC42BPA, CUL3, MFSD1, AGFG1, TRIM25, ATP6V1C1, AFG3L2, SUN1, USP24, CYP2U1, ATP10D, CCDC85C, IARS2, PICALM, EGLN1, ZNF322, ATP6V1B2, ZNF664, FAM149B1, CTTNBP2NL, RALGAPB, RMDN2, ATE1, WAC,
ZBTB34, FAM91A1, SNX18, SORT1, HAPSTR1, KMT2D, GNA13, ZCCHC14, DCAF1, H2BC21, CCDC6, KCTD3, ZNF337, CMTM4, PTPN3, PDPK1, MCU, NDUFS1, SPRING1, FLNB, ARK2N, MCM3AP, ZNF512, RDH10, SERINC1

Transcription factor: TET3 (tet methylcytosine dioxygenase 3)
